endocardial cushion development
Danio rerio, FishEnrichr library Phenotype GeneRIF Predicted zscore

Set type: genes predicted for the term from their co-expression with genes already linked to it

Genes (93):
- ackr3b (atypical chemokine receptor 3b)
- adgra2 (adhesion G protein-coupled receptor A2)
- alcama (activated leukocyte cell adhesion molecule a)
- amotl2a (angiomotin like 2a)
- angptl2b (angiopoietin like 2b)
- boc (BOC cell adhesion associated, oncogene regulated)
- cav1 (caveolin 1)
- cav3 (caveolin 3)
- ccdc80 (coiled-coil domain containing 80)
- cdh2 (cadherin 2, type 1, N-cadherin (neuronal))
- cdon (cell adhesion associated, oncogene regulated)
- col12a1b (collagen, type XII, alpha 1b)
- col18a1a (collagen type XVIII alpha 1 chain a)
- col1a1a (collagen, type I, alpha 1a)
- col1a1b (collagen, type I, alpha 1b)
- col4a5 (collagen type IV alpha 5 chain)
- col4a6 (collagen, type IV, alpha 6)
- creb3l2 (cAMP responsive element binding protein 3 like 2)
- dla (deltaA)
- dld (deltaD)
- dusp6 (dual specificity phosphatase 6)
- efemp2a (EGF-like fibulin extracellular matrix protein 2a)
- epha4a (eph receptor A4a)
- ephb4b (eph receptor B4b)
- erbb2 (erb-b2 receptor tyrosine kinase 2)
- fgfr2 (fibroblast growth factor receptor 2)
- flncb (filamin C, gamma b (actin binding protein 280))
- fn1a (fibronectin 1a)
- foxc1a (forkhead box C1a)
- foxc1b (forkhead box C1b)
- fras1 (Fraser extracellular matrix complex subunit 1)
- frem1b (Fras1 related extracellular matrix 1b)
- frem3 (Fras1 related extracellular matrix 3)
- fzd2 (frizzled class receptor 2)
- fzd7a (frizzled class receptor 7a)
- gata5 (GATA binding protein 5)
- gli2a (GLI family zinc finger 2a)
- gli2b (GLI family zinc finger 2b)
- gpc4 (glypican 4)
- hapln1a (hyaluronan and proteoglycan link protein 1a)
- hmcn2 (hemicentin 2)
- igf2bp1 (insulin like growth factor 2 mRNA binding protein 1)
- ism1 (isthmin 1)
- itgav (integrin subunit alpha V)
- itgb1a (integrin subunit beta 1a)
- jam3b (junctional adhesion molecule 3b)
- kdm6ba (lysine demethylase 6Ba)
- krt8 (keratin 8)
- lama5 (laminin subunit alpha 5)
- lamb1a (laminin subunit beta 1a)
- lbx2 (ladybird homeobox 2)
- lfng (LFNG O-fucosylpeptide 3-beta-N-acetylglucosaminyltransferase)
- lrp5 (low density lipoprotein receptor-related protein 5)
- ltbp3 (latent transforming growth factor beta binding protein 3)
- lum (lumican)
- mdka (midkine a)
- meis1b (Meis homeobox 1 b)
- mmp14a (matrix metallopeptidase 14a (membrane-inserted))
- mmp14b (matrix metallopeptidase 14b (membrane-inserted))
- mmp15b (matrix metallopeptidase 15b)
- mmp2 (matrix metallopeptidase 2)
- myh10 (myosin, heavy chain 10, non-muscle)
- myo1cb (myosin Ic, paralog b)
- net1 (neuroepithelial cell transforming 1)
- notch1b (notch receptor 1b)
- notch3 (notch receptor 3)
- ntn2 (netrin 2)
- pard6gb (par-6 family cell polarity regulator gamma b)
- pdgfra (platelet-derived growth factor receptor, alpha polypeptide)
- pdgfrb (platelet-derived growth factor receptor, beta polypeptide)
- piezo1 (piezo type mechanosensitive ion channel component 1 (Er blood group))
- plod1a (procollagen-lysine, 2-oxoglutarate 5-dioxygenase 1a)
- ptch2 (patched 2)
- rock2a (rho-associated, coiled-coil containing protein kinase 2a)
- sdc4 (syndecan 4)
- slit3 (slit homolog 3 (Drosophila))
- smad1 (SMAD family member 1)
- smo (smoothened, frizzled class receptor)
- smyd1b (SET and MYND domain containing 1b)
- sox9a (SRY-box transcription factor 9a)
- sparc (secreted protein, acidic, cysteine-rich (osteonectin))
- sulf1 (sulfatase 1)
- tbx2b (T-box transcription factor 2b)
- tgfb3 (transforming growth factor, beta 3)
- tp63 (tumor protein p63)
- unc45b (unc-45 myosin chaperone B)
- vclb (vinculin b)
- wls (Wnt ligand secretion mediator)
- wnt5b (wingless-type MMTV integration site family, member 5b)
- yap1 (Yes1 associated transcriptional regulator)
- zbtb16a (zinc finger and BTB domain containing 16a)
- zeb1b (zinc finger E-box binding homeobox 1b)
- znf503 (zinc finger protein 503)
